Organism: Canis lupus familiaris
Source: Gene Ontology annotations
Aspect: biological process
Evidence codes: IEA electronic annotation

Genes annotated directly (2):
- XBP1 (X-box binding protein 1): involved in, IEA
- DDRGK1 (DDRGK domain containing 1): involved in, IEA

GO term: positive regulation of plasma cell differentiation
Any process that activates or increases the frequency, rate or extent of plasma cell differentiation.
Identifier: GO:1900100
Synonyms: up regulation of plasma cell differentiation; up-regulation of plasma cell differentiation; upregulation of plasma cell differentiation
Parent terms: is a positive regulation of immune effector process; is a positive regulation of B cell differentiation; is a positive regulation of immune response; is a regulation of plasma cell differentiation
Regulates: positively regulates plasma cell differentiation
